# osteogenesis imperfecta type 5

Organism: Homo sapiens
Source: Rat Genome Database disease ontology annotations
Evidence codes: EXP inferred from experiment; IAGP association of genotype and phenotype; ISS sequence or structural similarity

An osteogenesis imperfecta that has material basis in mutation in the IFITM5 gene on chromosome 11p15.

Genes annotated directly (2):
- IFITM5 (interferon induced transmembrane protein 5): EXP from CTD; IAGP from ClinVar; IAGP from OMIM; 5 more
- SUCO (SUN domain containing ossification factor): ISS from MouseDO

Identifier: DOID:0110344
Synonyms: IFITM5-RELATED CONDITION; OI5; OI, TYPE V; osteogenesis imperfecta type V
Parent terms: is a autosomal dominant disease; is a osteogenesis imperfecta
